Organism: Nakaseomyces glabratus CBS 138
Source: Gene Ontology annotations
Aspect: biological process
Evidence codes: IMP mutant phenotype

Genes annotated directly (2):
- GSH2: acts upstream of or within, IMP PMID:23455613
- GSH1 (glutamate--cysteine ligase): acts upstream of or within, IMP PMID:23455613

GO term: glutathione biosynthetic process
The chemical reactions and pathways resulting in the formation of glutathione, the tripeptide glutamylcysteinylglycine, which acts as a coenzyme for some enzymes and as an antioxidant in the protection of sulfhydryl groups in enzymes and other proteins.
Identifier: GO:0006750
Synonyms: glutathione anabolism; glutathione biosynthesis; glutathione formation; glutathione synthesis
Parent terms: is a glutathione metabolic process; is a nonribosomal peptide biosynthetic process; is a modified amino acid biosynthetic process; is a sulfur compound biosynthetic process
